Piebaldism
Homo sapiens, DisGeNET, all sources

UMLS: C0080024
Class: Congenital Abnormality

Score 0.3 or more (2):
- KIT (KIT proto-oncogene, receptor tyrosine kinase)
- SNAI2 (snail family transcriptional repressor 2)

Score 0.1 to 0.3 (7):
- PAX3 (paired box 3)
- MITF (melanocyte inducing transcription factor)
- MYO5A (myosin VA)
- RAB27A (RAB27A, member RAS oncogene family)
- TYRP1 (tyrosinase related protein 1)
- LAMTOR2 (late endosomal/lysosomal adaptor, MAPK and MTOR activator 2)
- MLPH (melanophilin)

Score below 0.1, mostly text-mined (24):
CLEC11A GABPA MC1R NFE2L2 SPRED1 ABO ASS1 CALCR CALR LYST FOXO1 KITLG OCA2 PDGFRA PTX3 RET SLC6A8 SNAI1 TERT TYR UCN RTEL1 CCDC26 CDKN2B-AS1
